# small conductance calcium-activated potassium channel activity

Organism: Xenopus laevis
Source: Gene Ontology annotations
Aspect: molecular function
Evidence codes: IEA electronic annotation

Enables the transmembrane transfer of potassium by a channel with a unit conductance of 2 to 20 picoSiemens that opens in response to stimulus by internal calcium ions. Small conductance calcium-activated potassium channels are more sensitive to calcium than are large conductance calcium-activated potassium channels. Transport by a channel involves catalysis of facilitated diffusion of a solute (by an energy-independent process) involving passage through a transmembrane aqueous pore or channel, without evidence for a carrier-mediated mechanism.

Genes annotated directly: enables, IEA (6):
kcnn1.S kcnn2.L kcnn2.S kcnn3.L kcnn3.S kcnn4.L

Identifier: GO:0016286
Synonyms: SK calcium-activated potassium channel activity; SK KCa channels; small conductance KCa channels
Parent terms: is a calcium-activated potassium channel activity
